Organism: Mus musculus
Source: Mouse Genome Informatics, Mammalian Phenotype annotations of single-gene genotypes

Genes whose perturbation gives this phenotype (1):
- Dmp1 (dentin matrix protein 1): Dmp1<tm1Mis>/Dmp1<tm1Mis> PMID:18573980

Phenotype: abnormal cementoblast morphology
any structural anomaly of the large cuboidal cells differentiated from fibroblasts of the dental follicle (or possibly from Hertwig's epithelial root sheath cells by epithelial-mesenchymal transformation) that, during formation of cellular cementum, secrete a layer of unmineralized extracellular matrix called cementoid; as cementoid deposition progresses, some cementoblasts become embedded in cementoid matrix and become cementocytes
Identifier: MP:0030550
Parent terms: is a abnormal osteoblast morphology; is a abnormal cementum development
Child terms with annotated genes: abnormal cementoblast number (1); abnormal cementocyte morphology (1)
